flavonoids
Homo sapiens, Harmonizome dataset Phosphosite Textmining Biological Term Annotations

Any organic molecular entity whose stucture is based on derivatives of a phenyl-substituted 1-phenylpropane possessing a C15 or C16 skeleton, or such a structure which is condensed with a C6-C3 lignan precursors. The term is a 'superclass' comprising all members of the classes of flavonoid, isoflavonoid, neoflavonoid, chalcones, dihydrochalcones, aurones, pterocarpan, coumestans, rotenoid, flavonolignan, homoflavonoid and flavonoid oligomers. Originally restricted to natural products, the term is also applied to synthetic compounds related to them. (Chemical Entities of Biological Interest Ontology, CHEBI_72544)

Set type: biological term
Association: protein-biological term associations by occurrence of biological term in abstracts of publications describing phosphosite on protein
Measurement: association by text-mining

Genes (111):
EIF2S1 CAD FOXO1 CDK5 PPP1R12A BAD MAP2 VIM POLR2A CACNA1C MARCKS PFKFB2 HNRNPK ACACA H2AX MYC EGFR STAT3 KIT MKNK1 NOX5 ATF1 H1-1 PRKAA2 JUND
TAL1 STAT1 KCND2 AGO2 PRKCE FPR1 CTTN HSPB1 PPARA STK11 HDAC2 PRKAA1 TOB1 CDK1 IL6ST RAF1 MYL12B EIF4EBP1 PTK2B MAPK8 KRT8 AKT1 H3C1 TP53 ESR1
H3-3B NR3C1 CREB1 RPS6KB1 MKNK2 NR4A2 PPP1R14A BIRC5 NOS3 IRS1 POU5F1 NTRK1 MAPK1 PDE4D FOXO3 MAPK14 MYL9 CANX PGR NOXA1 CDK2 CRYAB ZC3HC1 SLC9A1 PTK2
PCYT1A GSK3B SORBS3 ETS2 PKN2 FOS HSF1 RELA EIF2AK2 NR4A1 MAPK3 RGS19 PKN1 NFKBIA BCL2 MAPT RB1 PLA2G4A RPS6KA5 CSF2RB SRC IGF1R JUN TH RAPGEF1
PXN NEUROD1 LIPE MDM2 RET GSK3A GJA1 CALD1 CDK9 MITF RPS6KA1
